Organism: Homo sapiens
Source: Harmonizome dataset MotifMap Predicted Transcription Factor Targets
Set type: transcription factor
Association: target gene-transcription factor associations predicted using known transcription factor binding site motifs
Measurement: association by computational motif search

Genes (198):
TNS1, FLI1, ANKRD63, KSR1, CCDC33, SLC68A1, PTGER4, MIR1470, LIMK1, FOXS1, CA7, ARRB2, DPYSL5, WDR81, FERMT3, MIR1538, NECTIN1, AXL, MYH7B, MBD6, SRRM3, CNKSR2, SEMA3B, CDH23, AP2A1,
MIR383, SLC35D3, MIR142, NECTIN3, PPP1R14A, LASP1, MRPL2, ADD3, ATF5, MIR711, SLC15A3, LIN28A, USP21, SLC4A4, STOM, CSRNP1, CD19, MIR497, MADD, PTPA, VASN, MIR3919, SMARCD1, CYP26C1, WNT10A,
POLR3G, MIR3619, LINC00609, OBSL1, CSF1, C8B, PDZD7, LINC00290, SIAE, EML3, EWSR1, SEPTIN9, ZNF609, MAP4K2, TMEM94, POLR2M, SPATA21, KDM6A, SDK1, ICAM1, CMKLR1, CSNK1A1P1, SORBS1, SMAD5-AS1, NPM3,
EML2, SIPA1, AKAP8L, PTMS, KIF5C, BRD2, TAGLN3, SNX22, TOR4A, SCAMP3, CCDC102B, LMBR1L, HOXD12, ZNF593, CALR, CAPN1, OST4, PRKG1, CRTC2, MBD5, WDR90, CALB2, TYROBP, CDK14, PGF,
PHC3, CLVS1, ARID1A, EFNA3, OR8B4, AHCYL1, SETD1B, DNAH2, AMPD1, ADAMTSL2, LINC00570, GBA1, ZEB2-AS1, OTOG, PLEKHG2, EYA1, IRF9, FYB2, ZEB1, RNLS, CTDSPL2, XBP1, KMT2A, ADAM33, WWC1,
ITGA5, RSPO3, SIX1, SLC5A2, LOC100131626, EFHC2, LINC03033, PRKCG, FHOD3, TXLNG, FKBP10, BCAM, RPS6KA1, TMBIM1, THOC6, KIFC3, MLLT6, EYA2, PTN, ZNF436-AS1, PPP1CA, ADAMTS9, SPATA20, SPIB, MS4A1,
MIR4492, PTPN1, STIM2, MPRIP, OR51E1, FBL, ZNF575, GPHA2, FLNB, UBXN1, INAVA, NR1D1, LOC100131347, PTPN13, MAP3K6, SNN, CLEC18C, PSORS1C3, PDZRN4, HIP1R, UBA7, MIR4323, MATN2, AA06, DDR2,
PALM2AKAP2, NHSL3, CD79A, GRM7, KDM4A, SUFU, OSBPL3, VIS1, PTCH1, SLC44A1, COQ8B, SLC34A1, TRAPPC6A, SLC8A3, NT5DC2, MIR200C, MED12, CASP16P, SIPA1L1, FLJ31104, MIR4442, LINC00347, SLC25A39

Gene set: EBF
early B-cell factor 1.  (NCBI Entrez Gene Database, 1879)
